eukaryotic 43S preinitiation complex
Nakaseomyces glabratus CBS 138, Gene Ontology annotations

A protein complex composed of the 40S ribosomal subunit plus eIF1, eIF1A, eIF3, eIF5, and eIF2-GTP-bound methionyl-initiator methionine tRNA.

Identifier: GO:0016282
Synonyms: eukaryotic 43S pre-initiation complex
Parent terms: is a cytosolic translation preinitiation complex
Aspect: cellular component
Evidence codes: IEA electronic annotation

Genes annotated directly: part of, IEA (5):
CAGL0M01804g, PRT1, TIF34, CAGL0H04675g, CAGL0M13893g
